Relations of Homo sapiens WLS in curated interaction databases, through Pathway Commons

WLS interacts with ADORA2A (IntAct) [PMID 28734904, 31286866]; AGMO (IntAct) [PMID 31286866]; AQP4 (IntAct) [PMID 28734904, 31286866]; ARF6 (BioGRID) [PMID 34079125]; ATP2A1 (BioGRID) [PMID 34079125]; BORCS7 (IntAct) [PMID 28734904]; C7orf25 (IntAct) [PMID 28734904]; CANX (BioGRID) [PMID 35271311]; CAP1 (IntAct) [PMID 28734904]; CCR2 (IntAct/BioGRID) [PMID 28298427]; CD63 (IntAct/BioGRID) [PMID 28734904, 31286866, 33961781]; CFTR (IntAct) [PMID 36012204]; CGRRF1 (BioGRID) [PMID 32614325]; CHORDC1 (IntAct) [PMID 28734904]; CHRNA4 (BioGRID) [PMID 33961781]; CHRNB1 (BioGRID) [PMID 33961781]; CHRND (IntAct/BioGRID) [PMID 28514442, 33961781]; CLEC4E (BioGRID) [PMID 33961781, 34709727]; CNIH4 (IntAct) [PMID 28734904, 31286866]; DHFR2 (BioGRID) [PMID 34079125]; DPM2 (IntAct) [PMID 28734904, 31286866]; DRD2 (IntAct/BioGRID) [PMID 28298427]; DUOXA2 (BioGRID) [PMID 33961781]; EBP (IntAct) [PMID 28734904, 31286866]; EMC7 (IntAct) [PMID 28734904, 31286866].
WLS interacts with ERLIN2 (BioGRID) [PMID 34406391]; FAF2 (BioGRID) [PMID 34406391]; FAM241B (IntAct) [PMID 28734904, 31286866]; FCER1A (BioGRID) [PMID 33961781]; FFAR1 (BioGRID) [PMID 33961781]; GABRA3 (IntAct/BioGRID) [PMID 28514442]; GJD3 (BioGRID) [PMID 34079125]; GPM6A (IntAct) [PMID 31286866]; GPR182 (BioGRID) [PMID 33961781]; GPR37 (IntAct/BioGRID) [PMID 28298427]; HNRNPH1 (BioGRID) [PMID 26760575]; HRAS (BioGRID) [PMID 30639242]; HRH1 (IntAct/BioGRID) [PMID 28298427]; HTR3A (IntAct/BioGRID) [PMID 28514442, 33961781]; HTR3C (IntAct/BioGRID) [PMID 26186194, 28514442, 33961781]; IRF2 (IntAct) [PMID 31286866]; KCNJ2 (IntAct) [PMID 32541000]; KCNK3 (IntAct) [PMID 36012204]; KMT2C (IntAct) [PMID 28734904]; KRAS (IntAct/BioGRID) [PMID 30194290, 34079125]; LAMP3 (BioGRID) [PMID 34079125]; LAMTOR1 (BioGRID) [PMID 34079125]; LMBR1L (BioGRID) [PMID 31073040]; LNPK (BioGRID) [PMID 34079125]; LRRC59 (BioGRID) [PMID 34079125].
WLS interacts with MARCHF4 (BioGRID) [PMID 32614325]; MOV10 (BioGRID) [PMID 22658674]; NCSTN (IntAct/BioGRID) [PMID 26496610]; NPC1 (BioGRID) [PMID 33144569]; NRAS (IntAct/BioGRID) [PMID 30194290]; NXF1 (BioGRID) [PMID 22658674]; OPRD1 (BioGRID) [PMID 23840749]; OPRK1 (IntAct/BioGRID) [PMID 23840749]; OPRM1 (IntAct/BioGRID) [PMID 20214800, 23840749, 28298427, 31286866]; ORAI1 (IntAct) [PMID 31286866]; PARP1 (BioGRID) [PMID 35013556]; PCDHB10 (IntAct) [PMID 28734904, 31286866]; PEX11B (IntAct) [PMID 28734904]; PIGW (IntAct) [PMID 28734904, 31286866]; POMK (IntAct/BioGRID) [PMID 32707033]; PORCN (BioGRID) [PMID 34406391]; RAB2A (BioGRID) [PMID 34079125]; RAB35 (BioGRID) [PMID 34079125]; RAB4A (BioGRID) [PMID 34079125]; RAB5A (BioGRID) [PMID 34079125]; RAB5C (BioGRID) [PMID 34079125]; RAB9A (BioGRID) [PMID 34079125]; RHOA (BioGRID) [PMID 31871319]; RHOB (BioGRID) [PMID 31871319, 34079125]; RHOC (BioGRID) [PMID 31871319].
WLS interacts with RNF128 (BioGRID) [PMID 32614325]; RNF41 (IntAct) [PMID 31286866]; RPN1 (BioGRID) [PMID 34079125]; RPN2 (BioGRID) [PMID 34079125]; RPRM (BioGRID) [PMID 33961781]; SEC61B (BioGRID) [PMID 34079125]; SEC62 (BioGRID) [PMID 34079125]; SGIP1 (IntAct) [PMID 28734904]; SIDT2 (BioGRID) [PMID 33961781]; SLC22A9 (BioGRID) [PMID 33961781]; SLC6A3 (IntAct) [PMID 28734904, 31286866]; SMO (IntAct/BioGRID) [PMID 28298427]; SNX8 (BioGRID) [PMID 33961781]; SOX9 (IntAct) [PMID 28734904, 31286866]; STX4 (BioGRID) [PMID 34079125]; STYK1 (IntAct/BioGRID) [PMID 32707033]; TCTN2 (IntAct/BioGRID) [PMID 26638075]; TCTN3 (IntAct/BioGRID) [PMID 26638075]; TGOLN2 (BioGRID) [PMID 35696571]; TMED10 (BioGRID) [PMID 35271311]; TMED6 (IntAct/BioGRID) [PMID 28514442]; TMEM134 (IntAct) [PMID 28734904, 31286866]; TMEM14A (IntAct) [PMID 28734904, 31286866]; TMEM160 (IntAct) [PMID 28734904, 31286866]; TMEM230 (IntAct) [PMID 28734904, 31286866].
WLS interacts with TMPRSS4 (BioGRID) [PMID 34709727]; TMUB1 (BioGRID) [PMID 35961308]; TOMM6 (IntAct) [PMID 28734904, 31286866]; TRIM25 (BioGRID) [PMID 29117863]; TVP23B (IntAct) [PMID 28734904, 31286866]; UBXN4 (BioGRID) [PMID 34406391]; VCP (BioGRID) [PMID 29599191]; VDAC1 (IntAct) [PMID 28734904]; VIPR1 (BioGRID) [PMID 33961781]; WNT1 (IntAct) [PMID 22784633]; WNT16 (IntAct/BioGRID) [PMID 28514442]; WNT2 (BioGRID) [PMID 33961781]; WNT3A (IntAct/BioGRID) [PMID 22784633, 24768165, 33961781]; WNT4 (IntAct/BioGRID) [PMID 26186194, 28514442, 33961781]; WNT5A (IntAct/BioGRID) [PMID 22784633, 28514442, 33961781]; WNT5B (IntAct) [PMID 22784633]; WNT7A (IntAct/BioGRID) [PMID 22784633, 28514442, 33961781]; WNT7B (IntAct) [PMID 22784633]; WNT8A (IntAct) [PMID 22784633]; WNT8B (IntAct) [PMID 22784633]; WNT9A (IntAct) [PMID 22784633]; WNT9B (IntAct) [PMID 22784633]; YIPF6 (IntAct) [PMID 28734904, 31286866]; ZNF22-AS1 (IntAct) [PMID 28734904, 31286866].